Organism: Canis lupus familiaris
Source: Gene Ontology annotations
Aspect: biological process
Evidence codes: IEA electronic annotation

Genes annotated directly: involved in, IEA (6):
ATP2B2, CALB1, GRID2IP, SYNPO, SLC8A1, WNT5A

GO term: regulation of postsynaptic cytosolic calcium ion concentration
Any process that regulates the concentration of calcium in the postsynaptic cytosol.
Identifier: GO:0099566
Synonyms: regulation of postsynaptic cytosolic calcium levels
Parent terms: is a regulation of cytosolic calcium ion concentration
